# Levosulpiride

Organism: Homo sapiens
Source: Enrichr library MAGMA Drugs and Diseases
Set type: genes mapped to variants associated with a trait
Resource: https://github.com/nybell/drugsets/tree/main/DATA/GENESETS

Genes (11):
- CA1 (carbonic anhydrase 1)
- CA12 (carbonic anhydrase 12)
- CA7 (carbonic anhydrase 7)
- CYP1A2 (cytochrome P450 family 1 subfamily A member 2)
- CYP2C19 (cytochrome P450 family 2 subfamily C member 19)
- CYP2C9 (cytochrome P450 family 2 subfamily C member 9)
- CYP2D6 (cytochrome P450 family 2 subfamily D member 6 (gene/pseudogene))
- CYP3A4 (cytochrome P450 family 3 subfamily A member 4)
- DRD2 (dopamine receptor D2)
- DRD3 (dopamine receptor D3)
- KCNH2 (potassium voltage-gated channel subfamily H member 2)
